Transcription factor: FOXP4 (forkhead box P4)
Species: Homo sapiens
Database: ChEA3 tissue library, innate immunity
Content: genes co-expressed with the factor in samples of this tissue

Co-expressed genes (299):
ERF, MBD6, UBALD1, PRR14, MTATP6P1, RP11-274B21.2, TBC1D10B, ZBTB7A, KMT2D, CTD-2369P2.12, FBRSL1, NFIC, GSK3A, ZNF865, SF3A2, RAD23A, CNOT3, ATXN2L, NBEAL1, SETD1A, AC009065.1, MAP2K7, RP11-384K6.6, TAF10, SF3B4,
TGFB1, RP11-1259L22.2, WASH7P, RNF44, PPAN-P2RY11, CRTC2, ADGB, SAMD10, FBRS, PHF12, KMT2B, MT-CO2, OR7E94P, RPL28, MBD1, ISL2, GS1-184P14.2, PRR12, AC004057.1, BRD4, NTNG2, MPZ, SNAPC4, FIZ1, DUXAP9,
SPDYE16, LLNLR-304A6.2, RP11-206L10.2, FAM157A, SPDYE5, KRTAP4-16, SETD1B, MAZ, RP11-259G18.2, MGRN1, NACC1, FBXO46, MROH6, BICRA, POLR2J3, MT-ND1, CICP16, AL589743.1, ELANE, SRCAP, KCTD13, LY6G5B, ARHGDIA, MTND2P28, RP11-291L22.9,
RPS26P6, RP11-802O23.4, FOSL1P1, HIVEP3, CIC, ZNF384, OLIG2, CRTC1, FGFRL1, PDLIM7, CSNK2B, GATAD2A, PVRIG2P, CEBPE, POM121, PRRT4, ANO7, CEBPZOS, ZNF580, NPIPB5, REXO1, OLIG1, MYC, BRPF1, PRTN3,
CCNK, SUMO2P14, IRF2BP1, LRCH4, RAB40C, AGAP6, HNRNPA1P68, AL365181.1, DAZAP1, SUPT6H, LRP3, CHERP, SPI1, MTND6P4, U2AF2, D2HGDH, PPP1R35, TRIB1, PPRC1, ZYX, PMS2P10, BANF1, GTF2IP13, ZBTB7B, KLF3P1,
DOT1L, MT-ND2, WAS, UBE2V1, SPDYE6, GTF2IP12, E2F4, DTX2P1, MT-ATP6, XRCC3, SP2, PMS2P3, HCFC1, STX1A, SAMD4B, CPSF1, MT-ND3, ANKRD13D, SERTAD4BP, ZMIZ2, RAB11B, WIZ, TRIR, FCF1P7, RPL27,
SH3BP1, SNRPA, RP3-521E19.3, SRM, OR7E38P, SLC25A10, DYNLRB1, SYVN1, KNOP1P4, DHX34, PTX4, FAM193B, NCOR2, MAP1S, JMJD8, CAPN15, RP11-395L14.13, CMTM1, AC021876.4, ANKRD18A, FBXL19, MYPOP, FHL3, BAG6, RNF167,
SMIM43, OGG1, TJAP1, PTPN23, ATP6V0C, SPDYE22P, PABPN1, RP11-96J15.1, SH3BP2, DBF4B, DDA1, MT-ND6, MED15, DGKZ, LENG8, NPIPB11, DOK3, ABC13-47488600E17.1, ARHGEF1, CLK2, GTF2IP20, ZNF646, WDR90, INO80E, ARAP3,
DDX11, NCF4, MZF1, RWDD4P2, RP11-267N12.2, CPSF7, DDX39B, MOSPD3, MCTP2, ATF6B, JSRP1, PAM16, MRPL2, ATP2A3, PROSER3, OTUD5, CDH24, TRAPPC14, MEF2D, NPRL3, TMC8, MPO, RP11-1007J8.1, FAM229A, POM121C,
RP11-759F5.1, MT-CO3, ATP5MF, PTPN7, PPP1R12C, TRERF1, CEL, LRP5L, MS4A3, ZNF668, PRRC2A, BCL7B, DEFA1, CTDP1, SPEN, TAF1C, LA16C-431H6.6, CCDC163, EPX, USP36, LYL1, METTL26, RP11-392E22.9, VPS37B, TIMP1,
RFX1, AZU1, AGAP9, DCAF15, SPDYE3, RPS17, SEC16A, UBALD2, PPP6R1, GIGYF1, ZNF444, NDOR1, SH2B1, HMGA1, RTN4RL2, GRK2, INO80B, DENND1C, UBE2I, TTLL3, RP11-792A8.1, RP11-59H1.1, KLHL17, AC141586.5, MTCO3P19,
RPL27A, PRAME, RP1-85D24.3, CTA-246H3.11, ARAF, ATG4B, MT-ND4, EP400, SRRT, HSF1, MPV17L, PER2, KXD1, FAM193A, PRR22, SNRNP70, PITX1, RP11-677N16.1, ORM2, ZNF213, RP3-405J10.2, SZRD1, RP11-274B21.4, NXF3
